Gene list: MAPK6-DT
Species: Homo sapiens
Database: Enrichr library lncHUB lncRNA Co-Expression
Set type: genes whose expression correlates most with the named gene across public RNA-seq samples
Resource: https://amp.pharm.mssm.edu/lnchub/

Genes (100):
- AHNAK2 (AHNAK nucleoprotein 2)
- ALOXE3 (arachidonate epidermal lipoxygenase 3)
- ANLN (anillin, actin binding protein)
- ARHGEF4 (Rho guanine nucleotide exchange factor 4)
- ATP1B3 (ATPase Na+/K+ transporting subunit beta 3)
- BICD2 (BICD cargo adaptor 2)
- BNC1 (basonuclin zinc finger protein 1)
- BUB1B-PAK6 (BUB1B-PAK6 readthrough)
- CAMSAP1 (calmodulin regulated spectrin associated protein 1)
- CENPP (centromere protein P)
- CERS3 (ceramide synthase 3)
- CLCA2 (chloride channel accessory 2)
- DENND2C (DENN domain containing 2C)
- DIP2B (DIP2 acetate--CoA ligase B (putative))
- DSC2 (desmocollin 2)
- DSC3 (desmocollin 3)
- DSG3 (desmoglein 3)
- DSP (desmoplakin)
- DUSP7 (dual specificity phosphatase 7)
- EXOC6B (exocyst complex component 6B)
- FABP5 (fatty acid binding protein 5)
- FANCE (FA complementation group E)
- FAT2 (FAT atypical cadherin 2)
- FBXO45 (F-box protein 45)
- FGFBP1 (fibroblast growth factor binding protein 1)
- FSCN1 (fascin actin-bundling protein 1)
- GAS2L1 (growth arrest specific 2 like 1)
- GJB2 (gap junction protein beta 2)
- GJB3 (gap junction protein beta 3)
- GJB5 (gap junction protein beta 5)
- GJB6 (gap junction protein beta 6)
- GLTP (glycolipid transfer protein)
- GNAI1 (G protein subunit alpha i1)
- GPC1 (glypican 1)
- GPR87 (G protein-coupled receptor 87)
- GSDMC (gasdermin C)
- IL20RB (interleukin 20 receptor subunit beta)
- IL36G (interleukin 36 gamma)
- IL36RN (interleukin 36 receptor antagonist)
- IPPK (inositol-pentakisphosphate 2-kinase)
- IVL (involucrin)
- KCTD11 (potassium channel tetramerization domain containing 11)
- KLK9 (kallikrein related peptidase 9)
- KRT14 (keratin 14)
- KRT16 (keratin 16)
- KRT3 (keratin 3)
- KRT5 (keratin 5)
- KRT6A (keratin 6A)
- KRT6B (keratin 6B)
- KRT6C (keratin 6C)
- KRT72 (keratin 72)
- KRT75 (keratin 75)
- KRT76 (keratin 76)
- LEO1 (LEO1 component of Paf1/RNA polymerase II complex)
- LRRC8A (leucine rich repeat containing 8 VRAC subunit A)
- LTB4R (leukotriene B4 receptor)
- LTB4R2 (leukotriene B4 receptor 2)
- LYPD3 (LY6/PLAUR domain containing 3)
- MAP2K1 (mitogen-activated protein kinase kinase 1)
- MAPK6 (mitogen-activated protein kinase 6)
- MAPKBP1 (mitogen-activated protein kinase binding protein 1)
- MARK1 (microtubule affinity regulating kinase 1)
- MICALL1 (MICAL like 1)
- NECTIN1 (nectin cell adhesion molecule 1)
- NIPAL4 (NIPA like domain containing 4)
- P2RY1 (purinergic receptor P2Y1)
- PAK6 (p21 (RAC1) activated kinase 6)
- PEDS1 (plasmanylethanolamine desaturase 1)
- PERP (p53 apoptosis effector related to PMP22)
- PGAM4 (phosphoglycerate mutase family member 4)
- PGLYRP3 (peptidoglycan recognition protein 3)
- PKP1 (plakophilin 1)
- PLA2G4E (phospholipase A2 group IVE)
- PPP2R2C (protein phosphatase 2 regulatory subunit Bgamma)
- PSMD2 (proteasome 26S subunit ubiquitin receptor, non-ATPase 2)
- RAB10 (RAB10, member RAS oncogene family)
- RAET1L (retinoic acid early transcript 1L)
- SACK1B (scaffolding CK1 anchoring protein B)
- SACK1C (scaffolding CK1 anchoring protein C)
- SACK1G (scaffolding CK1 anchoring protein G)
- SDR9C7 (short chain dehydrogenase/reductase family 9C member 7)
- SERPINB5 (serpin family B member 5)
- SFN (stratifin)
- SLC10A6 (solute carrier family 10 member 6)
- SLC2A1 (solute carrier family 2 member 1)
- SOWAHC (sosondowah ankyrin repeat domain family member C)
- SOX15 (SRY-box transcription factor 15)
- SPRR1A (small proline rich protein 1A)
- SPRR1B (small proline rich protein 1B)
- TENM2 (teneurin transmembrane protein 2)
- TM4SF19-DYNLT2B (TM4SF19-DYNLT2B readthrough (NMD candidate))
- TMPRSS11F (transmembrane serine protease 11F)
- TP63 (tumor protein p63)
- TRIM29 (tripartite motif containing 29)
- TRPV3 (transient receptor potential cation channel subfamily V member 3)
- TTPAL (alpha tocopherol transfer protein like)
- ULBP2 (UL16 binding protein 2)
- USH1G (USH1 protein network component sans)
- WNT7B (Wnt family member 7B)
- ZNF750 (zinc finger protein 750)
